# anterior uveitis

Organism: Homo sapiens
Source: DISEASES (Jensen lab), experiments channel; confidence from 1 to 5

Inflammation of the anterior uvea comprising the iris, angle structures, and the ciliary body. Manifestations of this disorder include ciliary injection, exudation into the anterior chamber, iris changes, and adhesions between the iris and lens (posterior synechiae). Intraocular pressure may be increased or reduced.

Genes annotated directly: confidence 1, TIGA (9):
- C1orf141 (chromosome 1 open reading frame 141)
- ETV1 (ETS variant transcription factor 1)
- IL12RB2 (interleukin 12 receptor subunit beta 2)
- IL23R (interleukin 23 receptor)
- RBAK (RB associated KRAB zinc finger)
- ZNF212 (zinc finger protein 212)
- ZNF282 (zinc finger protein 282)
- ZNF398 (zinc finger protein 398)
- ZNF783 (zinc finger protein 783)

Genes annotated directly: confidence 2, TIGA (4):
- CAST (calpastatin)
- ERAP1 (endoplasmic reticulum aminopeptidase 1)
- ERAP2 (endoplasmic reticulum aminopeptidase 2)
- HLA-B (major histocompatibility complex, class I, B)

Further genes annotated to more specific terms (44):
- BCAT2 (branched chain amino acid transaminase 2)
- C6orf15 (chromosome 6 open reading frame 15)
- CA11 (carbonic anhydrase 11 (inactive))
- CCHCR1 (coiled-coil alpha-helical rod protein 1)
- CCR1 (C-C motif chemokine receptor 1)
- CCR3 (C-C motif chemokine receptor 3)
- CLASP1 (cytoplasmic linker associated protein 1)
- CNTN5 (contactin 5)
- DBP (D-box binding PAR bZIP transcription factor)
- DYRK3 (dual specificity tyrosine phosphorylation regulated kinase 3)
- EIF2S3B (eukaryotic translation initiation factor 2 subunit gamma B)
- FGF21 (fibroblast growth factor 21)
- FUT1 (fucosyltransferase 1 (H blood group))
- FUT2 (fucosyltransferase 2 (H blood group))
- HLA-C (major histocompatibility complex, class I, C)
- IL10 (interleukin 10)
- IL12A (interleukin 12A)
- IL19 (interleukin 19)
- IL20 (interleukin 20)
- IZUMO1 (izumo sperm-oocyte fusion 1)
- KLRC1 (killer cell lectin like receptor C1)
- KLRC2 (killer cell lectin like receptor C2)
- KLRC3 (killer cell lectin like receptor C3)
- KLRC4 (killer cell lectin like receptor C4)
- KLRD1 (killer cell lectin like receptor D1)
- KLRK1 (killer cell lectin like receptor K1)
- MAMSTR (MEF2 activating motif and SAP domain containing transcriptional regulator)
- MAPKAPK2 (MAPK activated protein kinase 2)
- MUC22 (mucin 22)
- MYO1B (myosin IB)
- NTN5 (netrin 5)
- POU5F1 (POU class 5 homeobox 1)
- PSORS1C1 (psoriasis susceptibility 1 candidate 1)
- PSORS1C2 (psoriasis susceptibility 1 candidate 2)
- RASIP1 (Ras interacting protein 1)
- RPL18 (ribosomal protein L18)
- SACK1E (scaffolding CK1 anchoring protein E)
- SCHIP1 (schwannomin interacting protein 1)
- SPACA4 (sperm acrosome associated 4)
- SPHK2 (sphingosine kinase 2)
- STAT4 (signal transducer and activator of transcription 4)
- TCF19 (transcription factor 19)
- TFCP2L1 (transcription factor CP2 like 1)
- XCR1 (X-C motif chemokine receptor 1)

Identifier: DOID:1407
Parent terms: is a panuveitis
Child terms with annotated genes: Behcet's disease (51)
